# regulation of t cell receptor signaling pathway

Organism: Homo sapiens
Source: Harmonizome dataset GO Biological Process Annotations
Set type: biological process
Association: gene-biological process associations from curated gene annotations
Measurement: association by literature curation

Any process that modulates the frequency, rate or extent of signaling pathways initiated by the cross-linking of an antigen receptor on a T cell. (Gene Ontology, GO_0050856)

Genes (25):
- BCL10 (BCL10 immune signaling adaptor)
- LCK (LCK proto-oncogene, Src family tyrosine kinase)
- KCNN4 (potassium calcium-activated channel subfamily N member 4)
- PAWR (pro-apoptotic WT1 regulator)
- CBLB (Cbl proto-oncogene B)
- ELF1 (E74 like ETS transcription factor 1)
- PHPT1 (phosphohistidine phosphatase 1)
- UBASH3A (ubiquitin associated and SH3 domain containing A)
- PTPRJ (protein tyrosine phosphatase receptor type J)
- PTPN22 (protein tyrosine phosphatase non-receptor type 22)
- PTPN6 (protein tyrosine phosphatase non-receptor type 6)
- PRNP (prion protein (Kanno blood group))
- PRKD2 (protein kinase D2)
- CCR7 (C-C motif chemokine receptor 7)
- PTPN2 (protein tyrosine phosphatase non-receptor type 2)
- CD300A (CD300a molecule)
- TRAT1 (T cell receptor associated transmembrane adaptor 1)
- LGALS3 (galectin 3)
- ADA (adenosine deaminase)
- DUSP3 (dual specificity phosphatase 3)
- RC3H1 (ring finger and CCCH-type domains 1)
- THY1 (Thy-1 cell surface antigen)
- MALT1 (MALT1 paracaspase)
- TESPA1 (thymocyte expressed, positive selection associated 1)
- CACNA1F (calcium voltage-gated channel subunit alpha1 F)

Link: http://amigo.geneontology.org/amigo/term/GO:0050856
